Smooth Muscle, Hippocampus
Homo sapiens, ScType database

Tissue: Hippocampus

Expressed markers (43):
ACTA2, ADAMTS1, AHNAK, ANO1, AOC3, ARHGAP10, ARHGAP6, BGN, C1QTNF7, DES, EBF1, EDNRA, EHD2, FILIP1, FILIP1L, FLNA, FOXC1, GM13861, GPER1, LIMD1, LTBP1, MAP3K7CL, MCAM, MUSTN1, MYH11,
MYL9, MYLK, MYO1E, MYOCD, NET1, NOTCH3, NTN4, PDE3A, PLN, RASGRP2, RBPMS, RHOJ, RNF152, SLC38A11, SNTB1, TAGLN, TNS1, WNT5B
